Organism: Homo sapiens
Source: miEAA, GO Annotations indirect mature

microRNAs (3):
hsa-miR-23a-3p, hsa-miR-193b-3p, hsa-miR-124-3p

microRNA set: positive regulation of blood vessel remodeling (GO:2000504)
